Methicillin-resistant Staphylococcus aureus infection
Homo sapiens, Human Phenotype Ontology gene annotations

Infection with staphylococcus aureus resistant to the antibiotic methicillin (MRSA). MRSA can infect any individual but is more common among hospitalized patients, and can also occur as an opportunistic infection.

Identifier: HP:0032326
Synonyms: MRSA infection
Parent terms: is a Opportunistic bacterial infection

Genes with this phenotype in their diseases (2):
- NHEJ1 (non-homologous end joining factor 1): Cernunnos-XLF deficiency (OMIM:611291, 1/1)
- ZNF341 (zinc finger protein 341): hyper-IgE recurrent infection syndrome 3, autosomal recessive (OMIM:618282, 4/11)
